Gene list: CHiP PRDM14-21183938
Species: Mus musculus
Database: Enrichr library ESCAPE
Study: PMID:21183938
Set type: gene sets from embryonic stem cell studies: binding targets, perturbation responses, interactions and screen hits
Resource: http://www.maayanlab.net/ESCAPE/

Genes (1758):
1110059E24Rik, 1600029O15Rik, 1700001O22Rik, 1700008O03Rik, 1700019A02Rik, 1700029M20Rik, 1700034H15Rik, 1700071K01Rik, 1700096J18Rik, 1700096K18Rik, 1700108F19Rik, 1700108J01Rik, 2300002M23Rik, 2310001K24Rik, 2310068J16Rik, 2900052N01Rik, 3930402G23Rik, 40975, 41156, 41161, 41163, 4930465K10Rik, 4930519F16Rik, 4931406H21Rik, 4933402J07Rik,
4933427D06Rik, 4933439C10Rik, 5730522E02Rik, 6430562O15Rik, 6820431F20Rik, 9430083A17Rik, 9630028H03Rik, A530053G22Rik, A830018L16Rik, A930012L18Rik, Aacs, Abca4, Abcb10, Abcb6, Abcb8, Abcc4, Abce1, Abcg1, Abcg8, Abhd11, Abra, Abtb3, Ackr1, Ackr3, Ackr4,
Acp5, Actb, Actn4, Actrt3, Acvr1b, Adad2, Adam12, Adam19, Adamts9, Adamtsl4, Adar, Adcy9, Adgra2, Adgra3, Adgrb2, Adgrd1, Adgre5, Adgrl1, Adnp2, Adprh, Aebp2, Afap1l1, Aff1, Agpat3, Agrn,
Agtrap, Ahdc1, AI316807, AI317395, AI427809, AI837181, AI894139, Aire, Ajap1, Ak7, Akap1, Akap12, Akap7, Aldh1a2, Aldh2, Aldh3a2, Alpk3, Alpl, Amacr, Amd1, Amotl2, Ankrd10, Ankrd11, Ankrd2, Ankrd35,
Ankrd50, Ankrd63, Anks1, Ano10, Anpep, Anxa11, Anxa2, Anxa5, Anxa6, Aox1, Ap4s1, Hap1, Aplp2, Apobec2, Apod, Apol6, Apold1, Appbp2os, Aqp11, Aqp2, Arhgap21, Arhgap23, Arhgap26, Arhgap32, Arhgap33,
Arhgap8, Arhgef10l, Arhgef11, Arhgef16, Arhgef17, Arhgef2, Arid1b, Arid3a, Arid5b, Arl14epl, Arl15, Arl4c, Arl6ip5, Armc2, Arrb1, Arrdc3, Art2a, Asap2, Ascc1, Asns, Ass1, Asxl1, Atad1, Atf7ip2, Atg13,
Atg14, Atg7, Atl2, Atn1, Atp2a2, Atp5if1, Atp5po, Atp6ap2, Atp6v0a1, Atp6v1c1, AU023871, Auts2, AW146154, Aym1, B3gnt7, B4galt1, B4galt5, Bambi, Banp, Barhl1, Barx2, Bbs1, Bbx, BC003266, BC048507,
BC048943, BC056474, BC068157, Bcar1, Bcar3, Bcas1, Bcas2, Bcl3, Bcl9l, Bcor, Bdkrb2, Bdnf, Bend3, Bex3, Bhlha15, Bhlhe40, Bicra, Blnk, Bloc1s3, Bmp4, Bmp7, Bmp8a, Bmx, Bnip1, Bnip3l,
Boc, Borcs5, Brd1, Brd2, Brd4, Bst1, Bst2, Btg1, Btn2a2, Btrc, Bub1b, Bzw2, C030034L19Rik, C1ql4, C2cd2, C80913, C85492, Ca13, Ca2, Cacna1b, Cacna2d1, Cacna2d3, Cacng6, Calm1, Calm2,
Camk1d, Camk2b, Camk2n1, Camta2, Cand1, Capn3, Capns1, Card11, Casq2, Casz1, Cbfa2t2, Cbx7, Ccdc138, Ccdc160, Ccdc162, Ccdc171, Ccdc28a, Ccdc33, Ccdc60, Ccdc62, Ccdc88c, Ccn1, Ccn6, Ccnc, Ccnd1,
Ccnjl, Ccnyl1, Cd109, Cd14, Cd2, Cd47, Cd74, Cd9, Cdc20, Cdc42ep3, Cdc42ep4, Cdc50b, Cdca7, Cdh1, Cdh10, Cdk15, Cdk17, Cdk19, Cdk5r2, Cdk6, Cdkl4, Cdkn1b, Cds1, Cds2, Cdsn,
Cdx1, Cdx4, Cemip2, Cep68, Cers6, Cfp, Cga, Cgnl1, Chac2, Chd2, Chd6, Chd7, Chd9, Chic2, Chmp1b, Chmp2b, Chrm4, Chst15, Chst3, Chst8, Cidea, Cipc, Cited1, Ckap4, Ckm,
Clasp1, Cldn34b3, Cldn4, Clic5, Clint1, Clmb, Clmn, Clock, Clrn1, Clta, Cltb, Cltc, Cma2, Cmas, Cmip, Cnot2, Cnot6, Coa7, Col14a1, Col18a1, Col6a1, Commd7, Cops8, Corin, Cotl1,
Cox10, Cox4i1, Cpe, Cpeb3, Cpne2, Cpne5, Cpsf4l, Cpsf6, Cpz, Cradd, Crip1, Crmp1, Crtac1, Cry2, Csnk1e, Cspg5, Csrp1, Csrp2, Cstad, Ct55, Ctbp2, Ctdspl, Ctla4, Ctnnal1, Ctnnd1,
Ctsd, Cxcr3, Cxxc5, Cyb5b, Cyb5r1, Cyp46a1, Cyth1, D630039A03Rik, D930048N14Rik, Dab2ip, Dact2, Dapk2, Dapp1, Dars1, Dcbld1, Dcdc2a, Dclk2, Dcstamp, Dctn6, Dcun1d3, Ddc, Ddit4, Ddr1, Ddx52, Dedd2,
Dema1, Depdc1b, Det1, Dhrs11, Dhrs7, Hrh2, Dhx32, Dhx35, Dhx40, Dhx58, Dhx9, Diaph1, Diaph3, Dicer1, Dip2c, Dis3l, Dkk3, Dlc1, Dleu7, Dlg3, Dlgap3, Dlgap4, Crp, Dmbx1, Dmrta2,
Dnaaf3, Dnaaf6rt, Dnah1, Dnah8, Dnai7, Dnaja2, Dnajb1, Dnajc1, Dnajc13, Dnajc28, Dnajc6, Dnajc7, Dnase1, Dnmbp, Dnmt3a, Dnmt3b, Dock9, Dok5, Dolpp1, Dpysl4, Drd3, Dsp, Dtx2, Duox1, Dusp12,
Dusp29, Dxz4, Dynlt1b, Dynlt1f, Dyrk3, Dysf, E230029C05Rik, E330033B04Rik, E4f1, Ebp, Eddm13, Edn2, Eea1, Eed, Eef2k, Efr3a, Ehmt1, Ehmt2, Eif1, Eif2d, Eif4a3, Eif4e1b, Eif4e2, Eif4g3, Eif4h,
Elf4, Elfn1, Eln, Emilin2, Eml1, Enah, Enc1, Engase, Eno1b, Eno4, Enox2, Entrep1, Eomes, Epas1, Epb41l4b, Epha2, Epha4, Epop, Erap1, Ergic1, Ermp1, Erf, Etfrf1, Etl4, Etnk1,
Etv4, Etv5, Evx1, Exoc6, Eya2, Eya3, Ezh1, Ezh2, F13b, F2rl1, Fabp3, Fam110a, Fam111a, Fam124b, Fam163a, Fam169a, Fam199x, Fam43a, Fam43b, Fam53a, Fam81a, Fat1, Fbrsl1, Fbxl14, Fbxl17,
Fbxl9, Fbxo15, Fbxo27, Fbxo36, Fbxo6, Fchsd2, Fcrl2, Fem1b, Fer1l4, Fgd1, Fgd2, Fgf1, Fgf18, Fgf21, Fgf6, Fgfbp1, Fgfr1, Fgfr2, Fgfr4, Fgr, Fhip2b, Fhl4, Fhod1, Fis1, Flicr,
Flot1, Flrt3, Flt1, Flvcr2, Flywch2, Fmr1nb, Fn1, Fnbp1, Fndc3b, Fnta, Foxa2, Foxd3, Foxh1, Foxi3, Foxk1, Foxn2, Foxp4, Fra10ac1, Frem2, Frmpd1, Frs3, Fscn1, Fthl17f, Ftl2-ps, Ftx,
Fubp3, Fundc1, Fxyd6, Fzd7, G3bp2, Gab1, Gabre, Gadd45a, Gadd45b, Galnt2, Gan, Gata4, Gdi2, Get4, Gfi1b, Gfod1, Gga2, Ggt7, Ggta1, Gins1, Gins2, Gja1, Gjb1, Gjb4, Gjd3,
Gli2, Glis3, Glod5, Glrx3, Glrx5, Glud1, Gm10768, Gm10789, Gm10941, Gm11346, Gm13034, Gm13749, Gm1965, Gm20605, Gm3604, Gm5069, Gm5089, Gm5134, Gm614, Gm6402, Gm6578, Gm7367, Gm829, Gm8615, Gna13,
Gna14, Gnai2, Gnasas1, Gnb4, Gng2, Gnpnat1, Got2, Gpbp1, Gpc4, Gpd2, Gpr142, Gpr158, Gpr25, Gpr37l1, Gpr39, Gpr4, Gprc5a, Gprc5b, Gpt2, Gpx8, Gramd1a, Gramd2a, Gramd2b, Grhl3, Grin1,
Grin2a, Grsf1, Gsc, Gstm1, Gsx2, Gtf2a1, Gtf2i, Gtf2ird1, Gtf3a, Gtse1, Gulp1, Gsr, H13, H1f9, H2ax, H2az1, H2bl1, Haao, Habp2, Habp4, Hacl1, Hapstr1, Has2, Has3, Hbp1,
Hck, Hcrtr2, Hdac6, Hdgf, Hebp2, Hells, Herc1, Herc4, Hes1, Hexim1, Hic2, Hinfp, Hk1, Hk2, Hmgb3, Hmgcr, Hnrnpf, Hnrnpr, Hoxa1, Hoxb1, Hoxb13, Hps3, Hs3st3b1, Hs6st2, Hsd17b2,
Hsd17b3, Hspa4, Hspa8, Hspb1, Hspb3, Hspb8, Hspg2, Hunk, Hus1b, Hyal1, Iars2, Idh3b, Ido1, Ido2, Ier2, Ifitm1, Ifnar1, Ifnar2, Igf2bp1, Igf2bp2, Igfbp2, Igsf21, Il17b, Il17d, Il25,
Il6ra, Il6st, Ildr1, Inf2, Ing2, Inhbb, Inip, Ino80, Ino80c, Inpp4a, Insc, Insl3, Rif1, Insyn2a, Ints3, Ints7, Intu, Ip6k2, Ipo5, Iqck, Iqgap1, Irag1, Ireb2, Irf2bpl, Irf8,
Irgq, Irx2, Isg15, Isg20, Itga1, Itga5, Itga6, Itpkb, Itpkc, Itsn1, Izumo1r, Jak3, Jakmip1, Jarid2, Jun, Jup, Kank4, Kars1, Kat7, Katnal1, Katnbl1, Kazn, Kcmf1, Kcnc2, Elk3,
Kcnj1, Kcnj12, Kcnj2, Kcnj8, Kcnk5, Kcnq2, Kctd15, Kdm3a, Kdm6b, Kdr, Khdrbs1, Kif11, Kif1b, Kif5a, Kif5b, Kif9, Kirrel1, Kis2, Kit, Kiz, Klf10, Klf13, Klf2, Klf3, Klf4,
Klf5, Klf9, Klhdc4, Klhdc7a, Klhl15, Klhl5, Klhl8, Klk10, Kpnb1, Kras, Krcc1, Krt14, Krt42, Ktn1, Lama1, Lama5, Lamb1, Lamc1, Lamc2, Lamtor1, Lao1, Laptm5, Larp4b, Las1l, Lats2,
Lax1, Lbx1, Lcp2, Ldha, Ldhal6b, Ldhd, Ldlrad3, Lef1, Lekr1, Lemd1, Lgals8, Lhfpl7, Lif, Lifr, Limch1, Lin28a, Llgl2, Lmcd1, Lmo1, Lmod3, Lmtk2, Lmx1b, Lnx2, LOC100233207, LOC100302567, LOC664987,
Lonrf2, Loxl4, Lpp, Lratd1, Lrfn1, Lrig1, Lrp1, Lrp11, Lrp2, Lrpap1, Lrrc2, Lrrc28, Lrrc34, Lrrc36, Lrrc73, Lrrc9, Luzp1, Ly6g6e, Ly86, Ly96, Lyg1, Lypd6b, Lyrm2, Lyrm9, Macrod1,
Macroh2a1, Macroh2a2, Mad2l1, Mageb16, Man1c1, Manba, Map10, Map2k1, Map3k7, Map7d1, Mapk13, Mapk1ip1l, Mapkapk3, Mapt, Marcks, Mark1, Mark3, Matn2, Max, Mbip, Mc1r, Mcf2, Mchr1, Mctp2, Mdfi,
Mdfic, Mdga1, Mdm4, Mea1, Mecp2, Med12, Med13l, Med14, Med9, Meg3, Meox1, Mettl16, Mfge8, Mgat5, Mgat5b, Mgmt, Mical1, Mideas, Midn, Mif, Mir101b, Mir103-1, Mir10a, Mir128-2, Mir135b,
Mir145a, Mir153, Mir290a, Mir296, Mir365-2, MIR469, Mir568, Mir684-1, Mir692-1, Mir717, Mir721, Mir761, Mir99b, Mirlet7a-1, Mkln1, Mkrn1, Mllt6, Mmp20, Mmp9, Mnd1, Moap1, Morc1, Morrbid, Mov10, Mreg,
Mrm3, Mroh9, Mrpl12, Mrpl51, Mrpl52, Mrps12, Mrps23, Mrps27, Mrps33, Msgn1, Msi2, Msx2, Mt1, Mta3, Mtcl1, Mtm1, Mtmr3, Mtnr1a, Mtor, Mtss2, Muc1, Mvb12b, Myadml2, Myb, Mybph,
Mycl, Mycn, Myh10, Myh13, Myh9, Mylip, Mylpf, Myo18a, Myo1e, Myof, Mzt1, Nacc1, Nacc2, Naf1, Nags, Naprt, Nav1, Ncam1, Ncaph, Nccrp1, Ncf2, Ncoa3, Ncoa7, Ndrg2, Ndrg4,
Ndufa8, Ndufv3, Neat1, Nectin2, Nectin3, Nectin4, Nedd4l, Nek9, Neu1, Neurl1a, Neurog3, Nfat5, Nfatc3, Nfatc4, Nfe2, Nfe2l2, Nfe2l3, Nfib, Nfkb2, Nfu1, Nfyb, Ngfr, Nhsl1, Nhsl2, Niban2,
Ninj2, Ninl, Nipa2, Nipal2, Nipsnap3b, Nkx6-1, Nkx6-2, Nle1, Nlk, Nme7, Nmnat2, Nmur1, Noct, Nog, Myc, Nol9, Nono, Nos1, Nos1ap, Notch1, Nova2, Npepl1, Nppc, Npr1, Nptx2,
Nr4a1, Tec, Nrip2, Nrp2, Nsd1, Nsd2, Nsd3, Nsun5, Nsun7, Nt5c2, Nt5e, Ntmt1, Ntn1, Ntn4, Ntpcr, Nudt3, Nudt4, Nxn, Nyx, Oas1g, Oc90, Odad4, Odaph, Ogdhl, Ogt,
Oit3, Olfml2a, Onecut3, Opa3, Oplah, Oprd1, Or10ad1, Or13c7d, Or13p4, Id3, Or2h2, Or5m9, Or5p60, Or6c33, Or7a40, Or7g19, Osbpl11, Osbpl9, Oser1, Ost4, OTTMUSG00000003825, Otud7b, Otx2os1, Oxa1l, Oxgr1,
P3h3, Pabpn1l, Pafah1b1, Pafah1b3, Pakap, Pank3, Paqr5, Parp16, Parvb, Parvg, Pawr, Pax1, Pax6, Pax8, Pbx3, Pcbd1, Pcbp1, Pcdh7, Pcdhga12, Pcmtd1, Pcnx2, Pcyt1b, Pdcd7, Pdcl2, Pde8a,
Pdgfa, Pdgfra, Pdia5, Pdk1, Pdlim1, Pdpn, Pdxk-ps, Pea15a, Pecam1, Peg12, Pepf, Pglyrp1, Pgpep1, Pgs1, Phc3, Phex, Phf12, Phf13, Phf8l, Phlda1, Phox2b, Pias1, Piezo1, Pigl, Pigv,
Pigyl, Pik3ap1, Pik3ip1, Pim1, Pim3, Pirt, Pisd-ps3, Pitpnm2, Pja1, Pkp4, Pla2g4e, Platr26, Plaur, Plcd3, Plcg2, Plcxd1, Plekha5, Plekha7, Plekhf2, Plekhg6, Plin3, Plod1, Plrg1, Pltp, Plxdc1,
Plxnb2, Pmaip1, Pmfbp1, Pmpcb, Pnp2, Pnrc2, Podxl, Poglut1, Rbp7, Polr2j, Polr2m, Polr3g, Pomp, Pon2, Porcn, Potefam3a, Potefam3e, Pou1f1, Pou5f1, Ppard, Ppfia1, Ppm1a, Ppp1cc, Ppp1r14a, Ppp1r1a,
Ppp1r21, Ppp1r9a, Ppp1r9b, Ppp6c, Pprc1, Prag1, Pramel7, Prdm1, Prdm14, Prdm2, Prelid2, Prep, Prex1, Mbp, Prickle1, Prickle2, Prkar2a, Prkca, Rax, Proc, Prom1, Proser2, Prpf18, Prr7, Prtg,
Prx, Psat1, Psd2, Psen2, Psme4, Psmf1, Psors1c2, Pstpip1, Ptbp1, Ptch1, Ptgis, Ptgr1, Ptgs1, Ptms, Ptov1, Ptp4a2, Ptp4a3, Ptpn13, Ptpn14, Ptprf, Ptprs, Pum1, Pura, Pus10, Pvt1,
Tns1, RAB1, Rab11fip4os1, Rab12, Rab20, Rab3gap1, Rab4a, Rab5a, Rab6b, Rabif, Rac2, Racgap1, Rad54b, Rai1, Rai14, Ralgps2, Ran, Rap1a, Rap1gap2, Rapgef1, Rapgef4, Rara, Rarg, Rarres1, Rars1,
Rasgrp2, Rassf1, Rassf3, Rbbp7, Rbfa, Rbfox2, Rbm15, Rbm25, Rbm28, Rbm38, Rbm8a2, Rbpms, Rbpms2, Rdh10, Rdh14, Rec114, Reep1, Reep3, Rel, Reno1, Rfng, Rfxap, Rgma, Rhoa, Rhof,
Rhou, Rhpn2, Ric8b, Rin1, Rin3, Rlim, Rnd2, Rnf111, Rnf19a, Rnf220, Rnf24, Snurf, Rnf44, Rnu1b2, Rock2, Ror2, Rp2, Rpa1, Rpl14, Rpl38, Rplp0, Rpn1, Rpn2, Rprl2, Rps14,
Rps19, Rps26, Rps4x, Rps6ka1, Rptor, Rragd, Rreb1, Rrp1, Rtbdn, Rtkn2, Rybp, Ryr1, Ryr2, S100a14, S1pr1, Sall1, Sall4, Samtor, Sars1, Sars2, Sash1, Sash3, Sbk1, Sbsn, Scaf4,
Scamp5, Scd1, Scd2, Scel, Scgb1c1, Scmh1, Sdc4, Sdcbp2, Sdhaf4, Sec14l1, Sec16a, Sema4b, Sema4d, Sema6c, Senp2, Serp2, Serpina3h, Serpina3n, Serpinb9b, Sertad1, Sesn2, Setdb1, Sez6, Sfi1, Sfr1,
Sgce, Sgk1, Sgms1os1, Spp1, Sh2d4a, Sh2d4b, Sh3bp4, Sh3pxd2a, Shank3, Shb, Shc1, Shisal1, Shld2, Shroom3, Siglec1, Sik1, Sik3, Sipa1l2, Siral2, Sirpa, Six2, Six3, Slc10a7, Slc12a4, Slc12a7,
Slc16a9, Slc17a9, Slc18b1, Slc1a5, Slc22a7, Slc23a2, Slc25a1, Slc25a17, Slc25a5, Slc26a11, Slc26a5, Slc26a9, Slc27a3, Slc28a3, Slc2a3, Slc30a2, Slc35e4, Slc35f2, Slc35f3, Slc35g1, Slc37a1, Slc38a2, Slc44a1, Slc44a3, Slc4a1,
Slc4a3, Slc5a1, Slc6a6, Slc7a1, Slc7a5, Slc7a7, Slc7a8, Slc8b1, Slc9a9, Slco2a1, Slco4c1, Smad6, Smad7, Smagp, Smarcad1, Smarcc2, Smarcd1, Smg7, Smim23, Smpd3, Smtnl2, Snai1, Snhg20, Snora69, Snora75,
Snord11, Snord12, Snord73a, Snord88a, Snrpa, Sntb2, Snx10, Snx11, Snx24, Snx32, Socs3, Sorbs1, Sox1, Sox11, Sox13, Sox2, Sox2ot, Sox9, Sp3, Spaca7, Sparc, Sparcl1, Spata24, Spesp1, Sphk1,
Spin1, Spint1, Spire2, Spred1, Spred2, Spred3, Spry2, Spry4, Spsb4, Src, Srcin1, Srebf2, Srek1, Srgap3, Srp54a, Srp54b, Srp54c, Srrm3, Srsf3, Srsf9, Ss18, Ssh1, Ssr2, St6galnac3, St6galnac6,
Stag2, Stap2, Stard13, Stard8, Stk10, Stk17b, Stk25, Stk3, Stk38, Stk40, Stmn1, Stmn2, Stoml3, Ston1, Stx2, Stxbp1, STXBP3A, Styx, Sufu, Sulf1, Sulf2, Susd6, Svil, Sycp1-ps1, Syngr1,
Syt13, Syt2, Tac4, Tacc2, Taf8, Tagln2, Tatdn2, Tax1bp1, Tbc1d1, Tbc1d10b, Tbc1d13, Tbc1d16, Tbc1d7, Tbc1d9, Tbca, Tbrg3, Tbx3, Tcea3, Tcf25, Tcf7l1, Tcta, Tdrp, Tead1, Tead3, Tead4,
Tenm4, Terf2ip, Tesc, Tesl1, Tet2, Tet3, Tfap2a, Tfcp2l1, Tfe3, Tgif1, Tgm1, Tgoln1, Thap12, Thap2, Thap6, Thoc7, Thop1, Ticrr, Tigar, Timm22, Timp1, Timp3, Tiparp, Tjp1, Tjp2,
Tjp3, Tlcd5, Tle2, Tle3, Tle4, Tle6, Tln2, Tlr5, Tm6sf1, Tm9sf4, Tmbim1, Tmc1, Tmc5, Tmed1, Tmem11, Tmem120b, Tmem131, Tmem177, Tmem181a, Tmem181b-ps, Tmem181c-ps, Tmem184b, Tmem198b, Tmem220, Tmem245,
Tmem260, Tmem40, Tmem45b, Tmem51os1, Tmem53, Tmem64, Tmem79, Tmem87b, Tmod3, Tmprss5, Tmsb4x, Tnf, Tnfaip2, Tnfrsf13c, Tnfrsf21, Tnip3, Tnk2, Tnni1, Tnp1, Tnpo3, Tnrc18, Tns3, Tob1, Toe1, Tom1,
Top2b, Tpd52, Tpi1, Tpra1, Traf1, Traf6, Trak1, Tram1, Trappc10, Trerf1, Trh, Trim24, Trim25, Trim6, Trim62, Trim8, Trio, Trp73, Trpc4ap, Tsacc, Tshz2, Tspan33, Tspan9, Ttc19, Ttc7b,
Ttll3, Ttn, Ttyh1, Tuba1c, Tubb2b, Tubb3, Tulp2, Txn2, Txndc8, Txnrd1, Tyms-ps, Uba1, Ubap2, Ubc, Ube2d2a, Ube2g2, Ube2h, Ube2q1, Ube2z, Ubl3, Ubxn10, Ubxn11, Ubxn7, Uck2, Uckl1,
Ucp3, Ugcg, Ugdh, Uhrf1, Ulk1, Unc119b, Unc5b, Unc5cl, Upk3b, Upk3bl, Upp1, Usp2, Usp20, Usp27x, Usp28, Usp7, Utf1, Vac14, Vangl1, Vax2os, Vcan, Vdac1, Vegfa, Vill, Vmn2r111,
Vmn2r3, Vmn2r85, Vmn2r90, Vps26a, Vps37d, Vsig10, Vstm2l, Vwf, Wapl, Wasf2, Wbscr25, Wdr70, Whrn, Wif1, Wnt3, Wnt8a, Wnt9a, Wtap, Wwc2, X99384, Xbp1, Xist, Xkr5, Xpnpep1, Xrn2,
Yars2, Ybx1, Ybx3, Yju2b, Ythdc1, Ywhaq, Ywhaz, Zbtb1, Zbtb12, Zbtb2, Zbtb43, Zbtb45, Zbtb7b, Zbtb7c, Zbtb8a, Zc2hc1a, Zc3h10, Zc3h12a, Zcrb1, Zdbf2, Zdhhc18, Zfas1, Zfhx3, Zfp1, Zfp184,
Zfp280b, Zfp280c, Zfp281, Zfp335, Zfp369, Zfp36l1, Zfp385a, Zfp423, Zfp516, Zfp518b, Zfp532, Zfp568, Zfp608, Zfp609, Zfp72, Zfp74, Zfp808, Zfp870, Zfp935, Zfp987, Zfp991, Zfp992, Zic3, Zkscan17, Zmym3,
Zmynd8, Znf41-ps, Zp2, Zp3, Zp3r, Zswim6, Zxdc
